# antigen processing and presentation (GO:0019882)

Organism: Mus musculus
Source: miEAA, GO Annotations indirect mature

microRNAs (52):
- mmu-miR-1187
- mmu-miR-1191a
- mmu-miR-1198-5p
- mmu-miR-124-3p
- mmu-miR-125a-5p
- mmu-miR-126a-5p
- mmu-miR-146a-5p
- mmu-miR-15a-5p
- mmu-miR-17-5p
- mmu-miR-181a-5p
- mmu-miR-185-5p
- mmu-miR-1903
- mmu-miR-1955-3p
- mmu-miR-207
- mmu-miR-291a-5p
- mmu-miR-291b-5p
- mmu-miR-297a-5p
- mmu-miR-297b-5p
- mmu-miR-297c-5p
- mmu-miR-301b-3p
- mmu-miR-3087-3p
- mmu-miR-3100-3p
- mmu-miR-3110-5p
- mmu-miR-324-3p
- mmu-miR-329-3p
- mmu-miR-3470b
- mmu-miR-3473a
- mmu-miR-34b-5p
- mmu-miR-362-3p
- mmu-miR-362-5p
- mmu-miR-377-3p
- mmu-miR-466a-5p
- mmu-miR-466d-5p
- mmu-miR-466e-5p
- mmu-miR-466i-3p
- mmu-miR-466i-5p
- mmu-miR-466k
- mmu-miR-466l-5p
- mmu-miR-466p-5p
- mmu-miR-5101
- mmu-miR-511-3p
- mmu-miR-5125
- mmu-miR-542-3p
- mmu-miR-669b-5p
- mmu-miR-693-5p
- mmu-miR-743a-3p
- mmu-miR-743b-3p
- mmu-miR-758-3p
- mmu-miR-7b-5p
- mmu-miR-804
- mmu-miR-882
- mmu-miR-9-5p
